Organism: Homo sapiens
Source: DisGeNET, all sources
Class: Finding

Score 0.1 to 0.3 (28):
- FOXC1 (forkhead box C1)
- MNX1 (motor neuron and pancreas homeobox 1)
- LIG4 (DNA ligase 4)
- NBN (nibrin)
- PITX2 (paired like homeodomain 2)
- SALL1 (spalt like transcription factor 1)
- SMO (smoothened, frizzled class receptor)
- TBX3 (T-box transcription factor 3)
- KDM6A (lysine demethylase 6A)
- KMT2D (lysine methyltransferase 2D)
- CDC45 (cell division cycle 45)
- DCHS1 (dachsous cadherin-related 1)
- SEMA3E (semaphorin 3E)
- MED12 (mediator complex subunit 12)
- SPECC1L (sperm antigen with calponin homology and coiled-coil domains 1 like)
- ADNP (activity dependent neuroprotector homeobox)
- GRIP1 (glutamate receptor interacting protein 1)
- PIGN (phosphatidylinositol glycan anchor biosynthesis class N)
- RIPK4 (receptor interacting serine/threonine kinase 4)
- NSUN2 (NOP2/Sun RNA methyltransferase 2)
- CHD7 (chromodomain helicase DNA binding protein 7)
- SALL4 (spalt like transcription factor 4)
- FAT4 (FAT atypical cadherin 4)
- FRAS1 (Fraser extracellular matrix complex subunit 1)
- PIGO (phosphatidylinositol glycan anchor biosynthesis class O)
- CCNQ (cyclin Q)
- FREM1 (FRAS1 related extracellular matrix 1)
- FREM2 (FRAS1 related extracellular matrix 2)

Disease: Stricture of anus
UMLS: C0262374
